Gene set: acetyltransferase activity (GO:0016407)
Species: Caenorhabditis elegans
Database: WormEnrichr library GO Molecular Function GeneRIF
Set type: genes linked to the term through PubMed papers that mention both

Genes (20):
- acl-8 (Phospholipid/glycerol acyltransferase domain-containing protein)
- acl-9 (Phospholipid/glycerol acyltransferase domain-containing protein)
- bus-18 (Lysophosphatidylinositol acyltransferase 10)
- cysl-1 (Cysteine synthase 1)
- cysl-2 (Bifunctional L-3-cyanoalanine synthase/cysteine synthase)
- cysl-3 (Cysteine synthase 3)
- daf-16 (Forkhead box protein O)
- daf-31 (N-alpha-acetyltransferase daf-31)
- elpc-1 (Elongator complex protein 1)
- elpc-3 (Elongator complex protein 3)
- fat-1 (Omega-3 fatty acid desaturase fat-1)
- ipla-1 (Intracellular phospholipase A1)
- mec-12 (Detyrosinated tubulin alpha-3 chain)
- mec-17 (Alpha-tubulin N-acetyltransferase 1;N-acetyltransferase domain-containing protein)
- mir-786 (ncRNA)
- mys-2 (Histone acetyltransferase)
- natc-1 (Protein MAK10 homolog)
- prmt-5 (Protein arginine N-methyltransferase 5)
- sir-2.4 (NAD-dependent protein deacetylase sir-2.4)
- sumv-1 (Protein sumv-1)
